# GO0002070 epithelial cell maturation

Organism: Mus musculus
Source: miEAA, miRWalk GO mature

microRNAs (11):
- mmu-miR-126a-3p
- mmu-miR-149-5p
- mmu-miR-181a-5p
- mmu-miR-19b-3p
- mmu-miR-1a-3p
- mmu-miR-206-3p
- mmu-miR-26a-5p
- mmu-miR-30e-5p
- mmu-miR-324-3p
- mmu-miR-425-5p
- mmu-miR-7b-5p
